Parkia nitida: curated Gene Ontology annotations
Source: UniProt-GOA
Evidence codes: IDA direct assay

extracellular region (cellular component, GO:0005576)
- C0HM44 (Mannose/glucose-specific lectin): located in, IDA

D-glucose binding (molecular function, GO:0005536)
- C0HM44: enables, IDA

D-mannose binding (molecular function, GO:0005537)
- C0HM44: enables, IDA
